Dipeptidyl peptidase I (CTSC)
Therapeutic Target Database, clinical trial target

Gene: CTSC
Synonyms: Dipeptidyl transferase; Dipeptidyl peptidase 1; DPPI; DPP-I; Cysteine protease dipeptidyl peptidase I; Cathepsin J; Cathepsin C; CPPI
Class: Peptidase
EC number: EC 3.4.14.1
Function: Has dipeptidylpeptidase activity. Active against a broad range of dipeptide substrates composed of both polar and hydrophobic amino acids. Proline cannot occupy the P1 position and arginine cannot occupy the P2 position of the substrate. Can act as both an exopeptidase and endopeptidase. Activates serine proteases such as elastase, cathepsin G and granzymes A and B. Can also activate neuraminidase and factor XIII. Thiol protease.

Drugs by highest clinical status
Phase 2: BI 1291583
Phase 1: GSK2793660 (modulator)
Investigative: PMID3941405C3d (inhibitor); (S)-2-amino-N-(1-cyano-2-phenylethyl)acetamide (inhibitor); GNF-PF-5434 (inhibitor)
